# peptidoglycan biosynthetic process

Organism: Escherichia coli K-12
Source: Gene Ontology annotations
Aspect: biological process
Evidence codes: EXP inferred from experiment; IBA biological aspect of ancestor; IC inferred by curator; IDA direct assay; IEA electronic annotation; IMP mutant phenotype; IPI physical interaction; NAS non-traceable author statement; RCA reviewed computational analysis

The chemical reactions and pathways resulting in the formation of peptidoglycans, any of a class of glycoconjugates found in bacterial cell walls and consisting of long glycan strands of alternating residues of beta-(1,4) linked N-acetylglucosamine and N-acetylmuramic acid, cross-linked by short peptides.

Genes annotated directly (34):
- dacC (D-alanyl-D-alanine carboxypeptidase DacC): acts upstream of or within, IDA PMID:7002918 | involved in, IEA
- ddlA (D-alanine--D-alanine ligase A): involved in, IBA; IEA
- ddlB (D-alanine--D-alanine ligase B): acts upstream of or within, IMP PMID:4567144 | involved in, IBA; IEA
- ftsI (peptidoglycan DD-transpeptidase FtsI): acts upstream of or within, RCA PMID:27525505 | involved in, IEA
- ftsW (peptidoglycan glycosyltransferase FtsW): acts upstream of or within, RCA PMID:27525505 | involved in, IEA
- glmM (phosphoglucosamine mutase): acts upstream of or within, IMP PMID:8550580 | involved in, IBA; IEA
- ispU (ditrans,polycis-undecaprenyl-diphosphate synthase): acts upstream of or within, IMP PMID:10217761 | involved in, IEA
- ldtD (L,D-transpeptidase LdtD): acts upstream of or within, IDA PMID:18456808; IDA PMID:27767957 | involved in, IBA; IEA
- ldtE (L,D-transpeptidase LdtE): acts upstream of or within, IDA PMID:17369299; EXP PMID:18456808 | involved in, IEA
- lpoA (outer membrane lipoprotein - activator of MrcA activity): acts upstream of or within, IDA PMID:21183073; IMP PMID:21183074 | involved in, IDA PMID:21183073; IBA; IEA
- lpoB (outer membrane lipoprotein - activator of MrcB activity): acts upstream of or within, IDA PMID:21183073; IDA PMID:21183074 | involved in, IDA PMID:21183073; IBA; IEA
- mepA (peptidoglycan DD-endopeptidase/peptidoglycan LD-endopeptidase): acts upstream of or within, IDA PMID:1369491
- mipA (MltA-interacting protein): acts upstream of or within, IPI with mrcB, mltA PMID:10037771 | involved in, IBA
- mrcA (peptidoglycan glycosyltransferase/peptidoglycan DD-transpeptidase MrcA): acts upstream of or within, IDA PMID:16840781 | involved in, NAS PMID:31915748; IBA; IEA
- mrdA (peptidoglycan DD-transpeptidase MrdA): acts upstream of or within, IMP PMID:18390656; IDA PMID:22606933; IDA PMID:3009484 | involved in, IDA PMID:3009484; IC PMID:30995398; NAS PMID:31915748; IEA
- mrdB (peptidoglycan glycosyltransferase MrdB): acts upstream of or within, EXP PMID:3009484 | involved in, IDA PMID:27643381; NAS PMID:31915748; IDA PMID:37620344; IEA
- mreB (dynamic cytoskeletal protein MreB): involved in, NAS PMID:31915748
- mreC (cell shape determining protein MreC): involved in, NAS PMID:31915748
- mreD (cell shape determining protein MreD): involved in, NAS PMID:31915748
- mtgA (peptidoglycan glycosyltransferase MtgA): acts upstream of or within, IDA PMID:18165305; IDA PMID:6368264; IDA PMID:8772200 | involved in, IEA; IBA
- murA (UDP-N-acetylglucosamine 1-carboxyvinyltransferase): acts upstream of or within, IMP PMID:4555418 | involved in, IBA; IEA
- murB (UDP-N-acetylenolpyruvoylglucosamine reductase): acts upstream of or within, IMP PMID:16436710 | involved in, IEA
- murC (UDP-N-acetylmuramate--L-alanine ligase): acts upstream of or within, IMP PMID:4552998; IMP PMID:4563986 | involved in, IBA; IEA
- murD (UDP-N-acetylmuramoyl-L-alanine--D-glutamate ligase): acts upstream of or within, IDA PMID:24389752 | involved in, IBA; IEA
- murE (UDP-N-acetylmuramoyl-L-alanyl-D-glutamate--2,6-diaminopimelate ligase): acts upstream of or within, IMP PMID:4553000 | involved in, IBA; IEA
- murF (UDP-N-acetylmuramoyl-tripeptide--D-alanyl-D-alanine ligase): acts upstream of or within, IMP PMID:4552998 | involved in, IBA; IEA
- murG (N-acetylglucosaminyl transferase): acts upstream of or within, IMP PMID:1649817 | involved in, IEA
- murI (glutamate racemase): acts upstream of or within, IMP PMID:8098327 | involved in, IBA; IEA
- murJ (lipid II flippase MurJ): acts upstream of or within, IMP PMID:18708495 | involved in, IBA; IEA
- PBP1Balpha: acts upstream of or within, IMP PMID:16569861 | involved in, IDA PMID:10564478; IMP PMID:345275; IDA PMID:7001458; IEA; 1 more
- pbpC (peptidoglycan glycosyltransferase PbpC): acts upstream of or within, IDA PMID:7030331 | involved in, IEA; IBA
- pgpB (phosphatidylglycerophosphatase B): acts upstream of or within, IMP PMID:15778224
- rodZ (cytoskeleton protein RodZ): involved in, NAS PMID:31915748
- yiaT (outer membrane protein YiaT): involved in, IBA

Genes annotated directly: involved in, IEA (11):
mraY mltG ldtA dacB dacA glmU mpl dacD alr ldtC ldtB

Complexes and other annotated entities (1):
- Elongasome complex: involved in, NAS PMID:31915748

Identifier: GO:0009252
Synonyms: murein biosynthesis; murein biosynthetic process; peptidoglycan anabolism; peptidoglycan biosynthesis; peptidoglycan formation; peptidoglycan synthesis
Parent terms: is a peptidoglycan metabolic process; is a glycosaminoglycan biosynthetic process; is a cell wall macromolecule biosynthetic process; part of peptidoglycan-based cell wall biogenesis
Child terms with annotated genes: peptidoglycan-protein cross-linking (4)
